tRNA metabolic process
Arabidopsis thaliana, Gene Ontology annotations

The chemical reactions and pathways involving tRNA, transfer RNA, a class of relatively small RNA molecules responsible for mediating the insertion of amino acids into the sequence of nascent polypeptide chains during protein synthesis. Transfer RNA is characterized by the presence of many unusual minor bases, the function of which has not been completely established.

Identifier: GO:0006399
Synonyms: tRNA metabolism
Parent terms: is a RNA metabolic process
Child terms with annotated genes: tRNA processing (113); tRNA transcription (11); tRNA decay (7); tRNA aminoacylation (60); aminoacyl-tRNA metabolism involved in translational fidelity (13)
Aspect: biological process
Evidence codes: IEA electronic annotation; IMP mutant phenotype

Genes annotated directly (2):
- SIG2 (RNApolymerase sigma subunit 2): involved in, IMP PMID:11673617
- AT4G18460 (D-Tyr-tRNA(Tyr) deacylase family protein): involved in, IEA

Further genes annotated to more specific terms (194):
IPT1, SRS, AT3G45577, IPT5, AT5G23690, OTP51, AT5G10880, IPT6, AT5G35400, AT2G33840, IPT4, AT4G31180, AT3G16565, AT1G36310, AT5G67220, ROL5, NS1, AT4G39280, AT1G68420, AT1G20410, EMB1030, AT2G17580, IPT2, AT4G32915, OVA1,
AT3G30805, NRPB6B, IPT3, AT4G04670, NS2, AT3G02760, IPT9, AT3G62120, AT1G60230, RSY3, AT5G26710, AT1G72090, pde191, AT1G72550, AT5G19720, AT2G41750, AT5G54880, OVA2, AT5G35910, TRZ4, AT5G03406, AT5G15390, AT4G35910, AT1G29870, NRPB5,
AT4G26870, AT3G23145, AT4G40000, PRORP1, POP1, ATKRS-1, TRM10, EMB2768, RRP4, AT1G44835, AT2G30320, AT5G14600, AT5G23600, SYNC3, AT1G76170, emb1027, AT4G01880, AT5G47970, AT4G13780, RPB5D, CLPS3, AT5G09380, ELO1, AT5G27470, EMB2247,
TRZ1, AT3G48830, AT1G29880, CER7, RPB5E, emb2191, SYCO ARATH, DRL1, AT4G36390, AT5G60590, RRP45a, NRPB10, AT1G75200, EMB2369, AT1G01760, AT1G18130, TRM9, AT4G10320, AT2G22400, AT1G22660, NRPB6A, EMB2820, AT3G04600, AT1G10490, AT1G54440,
OVA4, AT3G16680, ABO1, CLPS5, GATB, NRPE5, AT1G09290, AT1G66530, TRM82, MST1, AT1G28090, AT3G56120, AT2G13440, AT3G55160, AT1G03687, AT3G58140, AT3G30770, TADA, AT1G60080, AT3G61113, AT4G38890, AT3G49640, AT3G02320, RDH2, DNMT2,
AT4G17610, AT3G02370, La2, TWN2, IPT7, PRORP2, AT3G25660, SEN2, AT1G28350, AT3G19630, ELP6, SEN1, GCP1, EMB2761, AT4G33760, RNL, HRS1, AT2G32320, AT5G01230, AT1G09620, AT5G26830, ALATS, GAF1, AT1G61700, AT2G45695,
OVA5, AT2G40570, AT4G27340, GEK1, EMB1687, OVA9, RPB5C, CNX5, AT2G18410, pde194, PRORP3, AT1G51310, AT2G45730, AT1G17960, ERS, CPZ, AT4G16510, OVA6, AT1G78010, AT3G63510, AT1G76120, ELO3, EDD1, AT3G56300, AT3G57940,
AT2G32415, La1, AT5G12410, AT2G31580, emb1067, TRZ3, AT1G27160, SYNC1, TRM11, AT2G39670, AT5G17660, AT4G18930, IPT8, AT5G38830, AT5G15810, ELP2, AT3G56330, AT4G22720, AT5G24840
